PMC7376433 F1
Homo sapiens, Enrichr library PFOCR Pathways 2023

Study: PMC7376433
Set type: genes read from a pathway figure of a published paper
Resource: https://pfocr.wikipathways.org/

Genes (16):
- ATM (ATM serine/threonine kinase)
- BARD1 (BRCA1 associated RING domain 1)
- BRCA2 (BRCA2 DNA repair associated)
- CHEK2 (checkpoint kinase 2)
- MRE11 (MRE11 double strand break repair nuclease)
- MSH2 (mutS homolog 2)
- MSH6 (mutS homolog 6)
- MTOR (mechanistic target of rapamycin kinase)
- NBN (nibrin)
- NF1 (neurofibromin 1)
- PALB2 (partner and localizer of BRCA2)
- PLP2 (proteolipid protein 2)
- PMS2 (PMS1 homolog 2, mismatch repair system component)
- PTEN (phosphatase and tensin homolog)
- RAD50 (RAD50 double strand break repair protein)
- TP53 (tumor protein p53)
